PC(18:0/24:0)
Homo sapiens, Harmonizome dataset HMDB Metabolites of Enzymes

Link: http://www.hmdb.ca/metabolites/HMDB08058
Set type: metabolite
Association: protein-metabolite associations by manual literature curation
Measurement: association by literature curation

Genes (77):
- PLA2G2D (phospholipase A2 group IID)
- SGMS2 (sphingomyelin synthase 2)
- LYPLA1 (lysophospholipase 1)
- PCTP (phosphatidylcholine transfer protein)
- PLA2G10 (phospholipase A2 group X)
- CHKA (choline kinase alpha)
- ATP10A (ATPase phospholipid transporting 10A (putative))
- MOGAT2 (monoacylglycerol O-acyltransferase 2)
- PLB1 (phospholipase B1)
- APOA5 (apolipoprotein A5)
- CEPT1 (choline/ethanolamine phosphotransferase 1)
- ATP8B1 (ATPase phospholipid transporting 8B1)
- PLA2G1B (phospholipase A2 group IB)
- PLA2G12B (phospholipase A2 group XIIB)
- ATP8B4 (ATPase phospholipid transporting 8B4 (putative))
- ATP8A1 (ATPase phospholipid transporting 8A1)
- CHPT1 (choline phosphotransferase 1)
- ATP11C (ATPase phospholipid transporting 11C (ATP11C blood group))
- ATP8B3 (ATPase phospholipid transporting 8B3)
- ARFGAP1 (ARF GTPase activating protein 1)
- PLCD3 (phospholipase C delta 3)
- LPCAT3 (lysophosphatidylcholine acyltransferase 3)
- PLA2G4A (phospholipase A2 group IVA)
- PLSCR1 (phospholipid scramblase 1)
- PITPNM3 (PITPNM family member 3)
- PLA2G2F (phospholipase A2 group IIF)
- PITPNM2 (phosphatidylinositol transfer protein membrane associated 2)
- CLC (Charcot-Leyden crystal galectin)
- ATP11B (ATPase phospholipid transporting 11B (putative))
- PLA2G4F (phospholipase A2 group IVF)
- PLA2G2A (phospholipase A2 group IIA)
- LRAT (lecithin retinol acyltransferase)
- PLA2G12A (phospholipase A2 group XIIA)
- PNPLA6 (patatin like domain 6, lysophospholipase)
- PLSCR4 (phospholipid scramblase 4)
- PEBP4 (phosphatidylethanolamine binding protein 4)
- ATP8A2 (ATPase phospholipid transporting 8A2)
- LYPLA2 (lysophospholipase 2)
- PCYT1B (phosphate cytidylyltransferase 1B, choline)
- PLD4 (phospholipase D family member 4)
- ATP10D (ATPase phospholipid transporting 10D (putative))
- PLSCR3 (phospholipid scramblase 3)
- ATP9A (ATPase phospholipid transporting 9A)
- LPCAT2 (lysophosphatidylcholine acyltransferase 2)
- PLA2G15 (phospholipase A2 group XV)
- PLD1 (phospholipase D1)
- PLA2G4C (phospholipase A2 group IVC)
- ABCB4 (ATP binding cassette subfamily B member 4)
- LCAT (lecithin-cholesterol acyltransferase)
- PLSCR2 (phospholipid scramblase 2)
- PLA2G5 (phospholipase A2 group V)
- PCYT1A (phosphate cytidylyltransferase 1A, choline)
- PTDSS1 (phosphatidylserine synthase 1)
- PLD3 (phospholipase D family member 3)
- PLA2G4B (phospholipase A2 group IVB)
- ATP11A (ATPase phospholipid transporting 11A)
- PLA2G4D (phospholipase A2 group IVD)
- PLD2 (phospholipase D2)
- PITPNA (phosphatidylinositol transfer protein alpha)
- PLA2G6 (phospholipase A2 group VI)
- ATP8B2 (ATPase phospholipid transporting 8B2)
- PLSCR5 (phospholipid scramblase family member 5)
- SGMS1 (sphingomyelin synthase 1)
- PLD6 (phospholipase D family member 6)
- LPCAT1 (lysophosphatidylcholine acyltransferase 1)
- PLTP (phospholipid transfer protein)
- PITPNM1 (phosphatidylinositol transfer protein membrane associated 1)
- SCGB1A1 (secretoglobin family 1A member 1)
- BDH1 (3-hydroxybutyrate dehydrogenase 1)
- PLA2G2E (phospholipase A2 group IIE)
- PITPNB (phosphatidylinositol transfer protein beta)
- PLA2G4E (phospholipase A2 group IVE)
- ATP10B (ATPase phospholipid transporting 10B (putative))
- PLA2G3 (phospholipase A2 group III)
- PEMT (phosphatidylethanolamine N-methyltransferase)
- PLA2G2C (phospholipase A2 group IIC)
- PEBP1 (phosphatidylethanolamine binding protein 1)
